Organism: Homo sapiens
Source: Probes & Drugs

Targets (4):
- CTSB (cathepsin B): biochemical pActivity 7.56
- CTSK (cathepsin K): biochemical pActivity 4.59
- CTSL (cathepsin L): biochemical pActivity 6.22
- CTSS (cathepsin S): biochemical pActivity 6.21

Compound: PD129542
